Glomerulonephritis, Membranous
Homo sapiens, Enrichr library PhenGenI Association 2021

Set type: genes mapped to variants associated with a trait
Resource: https://www.ncbi.nlm.nih.gov/gap/phegeni

Genes (28):
HLA-DQA1 EHMT2 BTNL2 WHR1 TCF19 HLA-DMB C6orf15 CSNK2B POU5F1 PLA2R1 PPT2-EGFL8 DXO PRRC2A HLA-DMA MIR6832 FKBPL EGFL8 TSBP1 AGPAT1 RNF5 PRRT1 MIR6833 HLA-B WASF5P GPANK1
HCG22 PSORS1C1 MUCL3
